muscle cell proliferation
Mus musculus, miEAA, miRPathDB GO Biological process mature

microRNAs (2):
mmu-miR-33-5p, mmu-miR-2861
